Organism: Homo sapiens
Source: miEAA, miRTarBase mature

microRNAs (1):
- hsa-miR-26b-5p

microRNA set: GP1BB
